Organism: Homo sapiens
Source: miEAA, NPInter precursor

microRNAs (5):
hsa-mir-32 hsa-mir-181d hsa-mir-6766 hsa-mir-206 hsa-mir-181c

microRNA set: LINC00667
